Organism: Homo sapiens
Source: GenCC gene-disease validity submissions

Genes (1):
- HBG2 (hemoglobin subunit gamma 2): supportive (autosomal dominant, Orphanet) PMID:21561349

Disease: hemoglobinopathy Toms River
Identifier: MONDO:0017238
